transcription factor TFIIIC complex
Candida albicans SC5314, Gene Ontology annotations

A heterotrimeric transcription factor complex that is involved in regulating transcription from RNA polymerase III (Pol III) promoters. TFIIIC contains three conserved subunits that associate with the proximal Pol III promoter element, and additional subunits that associate with sequence elements downstream of the promoter and are more diverged among species. It also functions as a boundary element to partition genome content into distinct domains outside Pol III promoter regions.

Identifier: GO:0000127
Parent terms: is a RNA polymerase III transcription regulator complex
Aspect: cellular component
Evidence codes: IBA biological aspect of ancestor

Genes annotated directly: part of, IBA (4):
- CAALFM_C404510WA (transcription factor TFIIIC subunit)
- CAALFM_C110920WA (transcription factor TFIIIC subunit)
- TFC4 (transcription factor TFIIIC subunit)
- CAALFM_C401910WA (transcription factor TFIIIC subunit)
